Organism: Caenorhabditis elegans
Source: Gene Ontology annotations
Aspect: cellular component
Evidence codes: IBA biological aspect of ancestor; IDA direct assay

Genes annotated directly (3):
- apr-1 (Adenomatous polyposis coli protein;Adenomatous polyposis coli protein-related protein 1): colocalizes with, IBA
- klp-4 (Kinesin motor domain-containing protein): located in, IDA PMID:22901814
- rpi-1 (Protein rpi-1): located in, IDA PMID:27930654

Genes annotated directly: is active in, IBA (9):
- cls-3 (Protein CLASP-3)
- cls-2 (Protein CLASP-2;TOG domain-containing protein)
- T19C3.4 (HVA22/TB2/DP1 family protein)
- ebp-1
- ebp-3 (EB1 C-terminal domain-containing protein)
- ebp-2 (Calponin homology domain-containing protein)
- cls-1 (Protein CLASP-1)
- che-12 (Crescerin-like protein che-12)
- dhc-1

Further genes annotated to more specific terms (16):
- tac-1 (Transforming acid coiled-coil-containing protein 1)
- dnc-1 (Dynactin subunit 1;Dynein associated protein domain-containing protein)
- H03A11.2 (NLPC_P60 domain-containing protein)
- zyg-9 (Zygote defective protein 9)
- tpxl-1 (TPX2 domain-containing protein)
- pph-6 (Serine/threonine-protein phosphatase 6 catalytic subunit)
- maph-9 (Protein maph-9)
- T08G11.3 (uncharacterized protein)
- tbb-4 (Tubulin beta-4 chain)
- saps-1 (Serine/threonine-protein phosphatase 6 regulatory subunit)
- cdc-14 (Tyrosine-protein phosphatase cdc-14)
- efhc-1 (DM10 domain-containing protein)
- dyf-1 (Tetratricopeptide repeat protein 30 homolog)
- air-1 (Aurora kinase)
- tba-5 (Tubulin alpha chain)
- cfap-20 (Cilia- and flagella-associated protein 20)

GO term: cytoplasmic microtubule
Any microtubule in the cytoplasm of a cell.
Identifier: GO:0005881
Parent terms: is a microtubule; part of cytoplasm
Child terms with annotated genes: astral microtubule (10); axonemal microtubule (8)
